medulla serpentine layer
Drosophila melanogaster, FlyBase phenotype annotations (phenotypic class, or the anatomical structure affected)

A major layer of extensive tangential fibers in the medulla, many of which project via the posterior optic commissure to the opposite medulla. It is the 7th most lateral layer of the medulla.

Identifier: FBbt:00003756
Synonyms: medulla layer 7; SPL
Parent terms: is a medulla layer

Genes whose perturbation gives this phenotype (3):
- ey (eyeless): ey<D1Da> PMID:11153010
- PlexA (Plexin A): PlexA<22> (P-stage) PMID:38738602
- Sema1a (Semaphorin 1a): Sema1a<k13702> (adult stage, somatic clone) PMID:23352166; Sema1a<k13702> (P-stage) PMID:38738602
